Organism: Caenorhabditis elegans
Source: WormBase anatomy annotations

Genes expressed here (4):
- egl-18 (Putative transcription factor egl-18): WBPaper00004833
- ten-1 (EGF-like domain-containing protein;Teneurin-1;Tox-GHH domain-containing protein): WBPaper00025239
- hcp-3 (Histone H3-like centromeric protein hcp-3): uncertain, WBPaper00005281
- elt-6 (Transcription factor elt-6): WBPaper00004833

Genes expressed here: enriched, WBPaper00061340 (299):
sap-49, C45G7.4, aqp-6, prp-31, grd-10, snrp-40.1, cank-26, hil-3, nphp-4, igcm-1, cdh-12, F22E5.20, math-34, flh-3, air-2, talp-3, hmg-11, mob-3, fbxb-70, pqn-48, C40A11.4, dnj-25, ceh-62, M03B6.4, hsp-1,
EEED8.15, ifta-1, K02B12.2, swsn-2.2, B0294.1, C17E4.1, zyg-1, Y40B10A.9, lem-3, vab-2, W10D9.1, fkh-8, snr-1, mis-12, dro-1, ife-1, dct-1, dyf-1, bbs-9, rga-4, W05F2.7, C06E1.1, sptf-1, met-1, taf-5,
sna-2, enee-1, mes-4, K04B12.2, fbxa-103, unc-119, lact-4, famh-161, ift-81, hil-6, W04A8.1, hlh-3, fbxb-78, let-504, Y37H2A.1, kgb-2, Y57A10B.6, spe-29, C06E7.4, rbm-39, del-2, C40A11.2, nphp-1, ZC21.10, snr-4,
top-2, fbxb-8, Y57G11C.20, lntl-1, cutl-20, M01D1.12, Y50C1A.2, gcna-1, ltah-1.2, Y39E4B.11, sgo-1, sto-1, sdz-5, cks-1, tctn-1, F49H12.7, smrd-1, rsa-2, F59F5.5, H06I04.5, Y17G9B.2, knl-2, hasp-1, cdk-1, frm-2,
nosr-1, cec-5, kvs-2, F34H10.4, pqn-80, ced-3, Y51H7C.15, snr-3, nud-1, fzy-1, F36H9.7, F48E3.9, maph-9, dyf-7, rab-28, rsa-1, tmem-189, gphr-2, tbb-4, syd-9, C55B7.11, lron-11, daf-19, mom-4, C24H12.1,
osm-5, C17E4.2, sms-1, nop-1, sas-7, W04A8.3, homt-1, sea-2, C27A7.5, clec-86, sur-6, Y59C2A.3, hpl-2, Y75B8A.18, Y47H9C.8, fbxb-107, fbxb-19, fmil-1, K07C11.10, tmem-17, mksr-2, ceh-36, smc-3, dyf-5, mig-39,
his-24, fbxc-53, T10E9.5, ccep-135, F07C6.4, fbxc-25, capg-2, Y94H6A.3, let-765, F33E2.5, C06E2.1, grd-3, C02B10.3, swsn-6, osm-6, Y45G5AM.7, osm-12, citk-2, fbxb-106, vab-8, H04M03.3, swsn-9, srg-51, R07E5.17, div-1,
citk-1, T22F7.3, che-10, W03F9.2, npp-16, unc-84, Y67D8C.9, mix-1, C17H11.2, F22E5.7, scd-1, C03C10.5, pif-1, fbxc-15, K04F10.2, bbs-4, C04A11.2, tag-52, lipl-8, fbxc-20, rpn-11, cyk-4, tmem-231, C13B9.2, T05A7.6,
fbxb-65, K09E9.3, C08F1.10, cec-4, fbxb-45, trx-1, amx-1, C42D4.18, ceh-90, egl-46, T24B8.3, R05D3.8, H14E04.2, srx-65, rsp-1, F32E10.5, T02E9.5, fbxb-18, ZK682.7, ethe-1, mdss-1, F48E3.6, che-1, hil-2, ceh-44,
ztf-11, cav-1, C08F8.6, C03C10.2, mks-6, nlp-60, arp-6, pcmd-1, tcl-2, R01H2.8, C36B1.14, hsr-9, hcp-6, ify-1, col-42, swsn-4, tam-1, erh-2, fbxb-100, Y22D7AL.4, siah-1, fbxb-69, brd-1, igcm-4, ifta-2,
anoh-2, ccep-97, lelo-3, nse-4, ZC84.7, cha-1, tag-4, mapk-15, F53F10.8, dhs-13, dyf-2, ulp-2, C28G1.2, F28H1.1, C40A11.6, T02C1.2, Y56A3A.30, let-418, mcm-4, unc-2, ceh-37, jbts-14, nhr-234, fbxb-67, T27F6.10,
daf-10, del-3, epg-7, F59B10.2, ztf-28, unc-75, kbp-2, ccep-290, F52B5.7, F53H2.3, hlh-10, hmg-1.2, dyf-17, C18D11.7, C02F12.5, ncam-1, F42G2.2, che-13, chd-3, smu-1, Y53F4B.20, C17E4.19, fbxb-26, rbpl-1

Structure: ABpraaapppa
embryonic cell
Identifier: WBbt:0006009
Parent terms: is a embryonic cell
